positive regulation of epithelial cell differentiation
Homo sapiens, Harmonizome dataset GO Biological Process Annotations 2025

Any process that activates or increases the frequency, rate or extent of epithelial cell differentiation. (Gene Ontology, GO_0030858)

Link: http://amigo.geneontology.org/amigo/term/GO:0030858
Set type: biological process
Association: gene-biological process associations from curated gene annotations
Measurement: association by literature curation

Genes (23):
- SOX9 (SRY-box transcription factor 9)
- KDF1 (keratinocyte differentiation factor 1)
- SULT2B1 (sulfotransferase family 2B member 1)
- GDF2 (growth differentiation factor 2)
- TMEM100 (transmembrane protein 100)
- SFRP4 (secreted frizzled related protein 4)
- REXO2 (RNA exonuclease 2)
- BTG1 (BTG anti-proliferation factor 1)
- BAD (BCL2 associated agonist of cell death)
- VEZF1 (vascular endothelial zinc finger 1)
- TP73 (tumor protein p73)
- BMP4 (bone morphogenetic protein 4)
- IL13 (interleukin 13)
- ATOH8 (atonal bHLH transcription factor 8)
- RFX3 (regulatory factor X3)
- FOXJ1 (forkhead box J1)
- MESP1 (mesoderm posterior bHLH transcription factor 1)
- FOXN1 (forkhead box N1)
- FGF13 (fibroblast growth factor 13)
- ACVRL1 (activin A receptor like type 1)
- IL20 (interleukin 20)
- AHI1 (Abelson helper integration site 1)
- NKX6-1 (NK6 homeobox 1)
